# PMC6824249-supp Mcs.A004580 Supplemental Tables.docx-0-ABL2 ABL2

Organism: Homo sapiens
Source: Enrichr library Rummagene kinases
Set type: gene sets mined from supplementary tables of open-access papers
Resource: https://rummagene.com/

Genes (61):
ADGRA2, ARHGAP35, ASXL2, AXIN1, BCL2L1, CCND1, CDC42, CDKN1A, CHD2, CNOT3, CSF1R, CXCR4, DGKH, DUSP4, EIF1AX, EIF1AY, EPHA7, ERCC2, FANCE, FGF10, FLT3, FUBP1, GLI1, HDAC9, HOXB13,
IDH2, IKZF3, IRS2, KDM5C, LRP1B, MAP3K1, MDM2, MGMT, MSH3, MYCL, MYCLP1, NCOA2, NFKBIE, NSD1, OR5L1, OR5L2, PAX7, PDK1, PLAG1, POU3F2, PRKAG2, PTEN, PTPRT, ROBO1, SETD2,
SMAD2, SMC3, SOX2, SPRY4, STAT4, TBX3, TGFBR2, TSHZ2, USP7, XBP1, ZMYM3

Study: PMC6824249
